Organism: Canis lupus familiaris
Source: Gene Ontology annotations
Aspect: molecular function
Evidence codes: IEA electronic annotation

Genes annotated directly (2):
- FUOM (fucose mutarotase): enables, IEA
- RPE (ribulose-5-phosphate-3-epimerase): enables, IEA

Further genes annotated to more specific terms (7):
DSE, DSEL, GALE, GALM, GLCE, GNE, RENBP

GO term: racemase and epimerase activity, acting on carbohydrates and derivatives
Catalysis of a reaction that alters the configuration of one or more chiral centers in a carbohydrate molecule.
Identifier: GO:0016857
Parent terms: is a racemase and epimerase activity
Child terms with annotated genes: UDP-N-acetylglucosamine 4-epimerase activity (1); UDP-glucose 4-epimerase activity (1); aldose 1-epimerase activity (1); D-ribulose-phosphate 3-epimerase activity (1); UDP-N-acetylglucosamine 2-epimerase activity (1); L-fucose mutarotase activity (1); heparosan-N-sulfate-glucuronate 5-epimerase activity (1); chondroitin-glucuronate 5-epimerase activity (2); N-acylglucosamine 2-epimerase activity (1)
